Organism: Homo sapiens
Source: Harmonizome dataset Pathway Commons Protein-Protein Interactions
Set type: interacting protein
Association: protein-protein associations from low-throughput or high-throughput protein-protein interaction data
Measurement: association by data aggregation

Genes (13):
AGO1 GPRASP2 HSP90AA1 HSP90AB1 LRRK1 LRRK2 MAGEA11 NEK2 NRF1 RPS10 SAT1 UBC XIAP

Gene set: TCF25
transcription factor 25 (basic helix-loop-helix). TCF25 is a member of the basic helix-loop-helix (bHLH) family of transcription factors that are important in embryonic development (Steen and Lindholm, 2008 [PubMed 18068114]).[supplied by OMIM, Sep 2008] (NCBI Entrez Gene Database, 22980)
Link: http://www.ncbi.nlm.nih.gov/gene/22980
